Organism: Rattus norvegicus
Source: Alliance of Genome Resources disease annotations
Further genes annotated only to more specific terms: 402
Evidence codes: IDA direct assay; IEA electronic annotation; IEP expression pattern; IMP mutant phenotype

Associated genes (345):
- A2m: marker, IEP PMID:21742475
- Ace: marker, IEP PMID:22595130
- Ace2: implicated, IDA PMID:22595130
- Acsl1: implicated via orthology, IEA based on Acsl1 (Mmu)
- Acvr2b: implicated via orthology, IEA based on ACVR2B (Hsa)
- Ada: implicated, IDA PMID:16641873
- Adam10: marker, IEP PMID:24244825
- Adcy3: marker, IEP PMID:19003918
- Adipoq (adiponectin, C1Q and collagen domain containing): marker, IEP PMID:24669271 | implicated via orthology, IEA based on ADIPOQ (Hsa) | marker via orthology, IEA based on ADIPOQ (Hsa)
- Adipor1: marker, IEP PMID:24669271
- Adrb1: implicated, IMP PMID:17201736
- Adrb2: implicated, IDA PMID:16269402
- Ager: implicated, IDA PMID:23251674 | marker, IEP PMID:16505177; IEP PMID:23251674
- Agl: implicated, IMP PMID:9281456
- Agtr1a (angiotensin II receptor, type 1a): marker, IEP PMID:21078800
- Ahr: implicated, IMP PMID:35788946
- Aifm1: marker, IEP PMID:23685150
- Akt1 (AKT serine/threonine kinase 1): implicated, IDA PMID:20217242
- Akt2: implicated, IDA PMID:16418318
- Alox5: implicated, IMP PMID:20011686
- Amn: implicated via orthology, IEA based on Amnionless (Dme)
- Angpt2: marker, IEP PMID:12737621
- Ank1: implicated, IDA PMID:9378703
- Ank2: implicated, IDA PMID:9378703
- Ankrd1: marker, IEP PMID:19299913
- Anxa1: implicated via orthology, IEA based on ANXA1 (Hsa) | marker, IEP PMID:11641252
- Apex1: marker, IEP PMID:17602955
- Araf: implicated via orthology, IEA based on Raf (Dme)
- Arrb2: marker, IEP PMID:29016703
- Asah2: implicated via orthology, IEA based on CDase (Dme)
- Atf3: marker, IEP PMID:11485922
- Atp2a1: implicated, IMP PMID:17630344
- Atp2a2: marker, IEP PMID:21441944; IEP PMID:28637456
- Atp5f1b: marker, IEP PMID:17229387
- Atp5f1d: marker, IEP PMID:25305180; IEP PMID:26109848
- Atp6v0d1: implicated via orthology, IEA based on Atp6v0d1 (Mmu)
- Atp7a: implicated, IMP PMID:24927960
- Bad: implicated, IDA PMID:21296063; IDA PMID:23364609 | marker, IEP PMID:15339931
- Bag3: implicated via orthology, IEA based on bag3 (Dre)
- Bax: marker, IEP PMID:21223820; IEP PMID:25547710; IEP PMID:31583047
- Bcl2: implicated, IDA PMID:20821058; IDA PMID:21296063; IDA PMID:23364609 | marker, IEP PMID:16289365; IEP PMID:31583047
- Bcl2l1: implicated, IDA PMID:12668130
- Becn1: implicated, IDA PMID:20821058
- Bid: implicated, IDA PMID:19940077 | marker, IEP PMID:11934844
- Blk: marker, IEP PMID:17562528
- Bnip3: implicated, IMP PMID:16645637 | marker, IEP PMID:28661226
- Braf: implicated via orthology, IEA based on Raf (Dme)
- Brd4: marker, IEP PMID:30483785
- Btg2: marker, IEP PMID:12909328
- C3: marker, IEP PMID:11560858
- C5: implicated, IMP PMID:23067403; IDA PMID:9631876
- Casp12: marker, IEP PMID:19406177; IEP PMID:25547710; IEP PMID:26869403
- Casp3: marker, IEP PMID:28992627; IEP PMID:29538428 | implicated, IMP PMID:18470603
- Casp7: marker, IEP PMID:29538428
- Casp8: marker, IEP PMID:11934844; IEP PMID:28992627
- Casp9: marker, IEP PMID:11934844; IEP PMID:28992627; IEP PMID:29538428
- Casq2: implicated, IDA PMID:21441944
- Casr: implicated, IDA PMID:19188910 | marker, IEP PMID:21766206; IEP PMID:22137362
- Cast: implicated via orthology, IEA based on CAST (Hsa) | marker, IEP PMID:12482022
- Cat: marker, IEP PMID:11510883
- Ccl2: marker, IEP PMID:18806609; IEP PMID:10908159
- Ccr2: marker via orthology, IEA based on CCR2 (Hsa)
- Ccr5: marker via orthology, IEA based on CCR5 (Hsa)
- Cfl1: marker, IEP PMID:27576917
- Cflar: marker, IEP PMID:18466417
- Chit1: marker, IEP PMID:39700960
- Cnr1: implicated, IMP PMID:18771032
- Cnr2: implicated, IMP PMID:17950273
- Coa6: implicated via orthology, IEA based on COA6 (Sce)
- Col15a1: implicated via orthology, IEA based on Mp (Dme)
- Col18a1: implicated via orthology, IEA based on Mp (Dme)
- Crebbp: marker, IEP PMID:24338162
- Crp: marker, IEP PMID:21122204
- Ctnnb1: marker, IEP PMID:25586361
- Cx3cr1: marker via orthology, IEA based on CX3CR1 (Hsa)
- Cxcl1: implicated, IMP PMID:11342480
- Cxcl2: implicated, IMP PMID:11342480
- Cxcl6: implicated, IMP PMID:11342480
- Cxcr4: implicated via orthology, IEA based on Cxcr4 (Mmu)
- Des: implicated via orthology, IEA based on Des (Mmu)
- Dgat1: implicated via orthology, IEA based on DGAT1 (Hsa)
- Doc2a: implicated via orthology, IEA based on Rph (Dme)
- Doc2b (double C2 domain beta): implicated via orthology, IEA based on Rph (Dme)
- Doc2g: implicated via orthology, IEA based on Rph (Dme)
- Dtna: implicated via orthology, IEA based on DTNA (Hsa)
- Ece1: marker, IEP PMID:12193087 | implicated, IMP PMID:18586023
- Edn1: marker, IEP PMID:18586023
- Ednra: implicated, IMP PMID:18586023
- Ednrb: implicated, IMP PMID:21048781
- Egfr: implicated via orthology, IEA based on Egfr (Dme)
- Elac2: implicated via orthology, IEA based on RNaseZ (Dme)
- Ep300: marker via orthology, IEA based on EP300 (Hsa)
- Epas1: implicated via orthology, IEA based on EPAS1 (Hsa)
- Erbb2: implicated via orthology, IEA based on Egfr (Dme) | marker, IEP PMID:22285193
- Erbb3: implicated via orthology, IEA based on Egfr (Dme)
- Erbb4: implicated via orthology, IEA based on Egfr (Dme) | marker, IEP PMID:22285193
- Esr1: implicated, IMP PMID:18314151
- Fadd: marker, IEP PMID:26948086
- Fas: implicated, IDA PMID:21316771
- Fkbp1b: marker, IEP PMID:19000375
- Fxn: implicated via orthology, IEA based on FXN (Hsa)
- Gapdh: marker, IEP PMID:27129213
- Gatb: implicated via orthology, IEA based on PET112 (Sce)
- Gcg: implicated via orthology, IEA based on GCG (Hsa)
- Gnai2: marker, IEP PMID:19003918
- Got1: marker, IEP PMID:20733562
- Gpx3: marker via orthology, IEA based on GPX3 (Hsa)
- Grk2: implicated, IDA PMID:27296507; IMP PMID:27865836
- Gsk3b: marker, IEP PMID:29978610 | implicated, IDA PMID:20217242; IDA PMID:26918336
- Gsr: marker, IEP PMID:24769323
- H19: implicated, IMP PMID:27796346; IMP PMID:27903964
- H2ax: implicated, IDA PMID:23108649
- Hdac3: implicated via orthology, IEA based on HDAC3 (Dme)
- Hfe: implicated via orthology, IEA based on HFE (Hsa)
- Hif1a: marker, IEP PMID:12189448; IEP PMID:19727523 | implicated, IDA PMID:20170615
- Hmgb1: implicated, IDA PMID:19540007 | marker, IEP PMID:23531454
- Hmox1: implicated via orthology, IEA based on HMOX1 (Hsa) | implicated, IDA PMID:12709584 | marker, IEP PMID:22179023; IEP PMID:23453443; IEP PMID:23853776
- Hras: implicated via orthology, IEA based on Ras85D (Dme)
- Hrasl1: implicated via orthology, IEA based on Ras85D (Dme)
- Hrh3: implicated, IDA PMID:15076218
- Hsp90aa1: marker, IEP PMID:27076094
- Hsp90b1: marker, IEP PMID:27076094
- Hspa1a: marker, IEP PMID:20501665
- Hspa5: marker, IEP PMID:24129401; IEP PMID:25547710
- Htt: implicated via orthology, IEA based on HTT (Hsa)
- Icam1: marker, IEP PMID:20851484
- Ifng (interferon gamma): implicated via orthology, IEA based on Ifng (Mmu)
- Igf1r (insulin-like growth factor 1 receptor): marker, IEP PMID:17686258
- Il10: marker, IEP PMID:19275881 | implicated, IDA PMID:23840272; IDA PMID:23843977; IDA PMID:24055715
- Il18: implicated, IDA PMID:19805173
- Il18bp: implicated via orthology, IEA based on IL18BP (Hsa)
- Il1a (interleukin 1 alpha): marker, IEP PMID:7622355 | implicated via orthology, IEA based on IL1A (Hsa)
- Il1b: marker, IEP PMID:17134725; IEP PMID:31583047
- Il1rl2: implicated, IMP PMID:32048631; IMP (Il1rl2<tm1(Myh6-cre)Mhzh>) PMID:32048631
- Il1rn: implicated via orthology, IEA based on IL1RN (Hsa)
- Il36rn: implicated, IMP (Il36rn<tm1(Myh6-cre)Mhzh>) PMID:32048631; IMP PMID:32048631
- Il6: marker, IEP PMID:31583047 | implicated, IDA PMID:27087891
- Il6r: implicated via orthology, IEA based on IL6R (Hsa)
- Irak1: marker, IEP PMID:15793310
- Irf9: marker via orthology, IEA based on IRF9 (Hsa)
- Itga7: implicated, IMP PMID:15632017
- Jak2: implicated, IMP PMID:23747931; IMP PMID:23796350
- Jph1: implicated via orthology, IEA based on jp (Dme)
- Jph2: implicated via orthology, IEA based on jp (Dme)
- Jph3 (junctophilin 3): implicated via orthology, IEA based on jp (Dme)
- Jph4: implicated via orthology, IEA based on jp (Dme)
- Jund: marker via orthology, IEA based on JUND (Hsa)
- Jup: implicated via orthology, IEA based on JUP (Hsa)
- Kat2a: implicated via orthology, IEA based on Gcn5 (Dme)
- Kat2b: implicated via orthology, IEA based on Gcn5 (Dme)
- Kcnj8: implicated, IDA PMID:12234964
- Klf15: implicated via orthology, IEA based on Klf15 (Dme)
- Klk1: implicated via orthology, IEA based on KLK1 (Hsa)
- Klk1b3 (kallikrein 1-related peptidase B3): implicated via orthology, IEA based on KLK1 (Hsa)
- Klk1c10 (kallikrein 1-related peptidase C10): implicated via orthology, IEA based on KLK1 (Hsa)
- Klk1c12: implicated via orthology, IEA based on KLK1 (Hsa)
- Klk1c2: implicated via orthology, IEA based on KLK1 (Hsa)
- Klk1c3: implicated via orthology, IEA based on KLK1 (Hsa)
- Klk1c4: implicated via orthology, IEA based on KLK1 (Hsa)
- Klk1c6: implicated via orthology, IEA based on KLK1 (Hsa)
- Klk1c8: implicated via orthology, IEA based on KLK1 (Hsa)
- Klk1c9: implicated via orthology, IEA based on KLK1 (Hsa)
- Klrk1: implicated, IMP PMID:23953572
- Kras: implicated via orthology, IEA based on Ras85D (Dme)
- Ldb3: implicated via orthology, IEA based on alp-1 (Cel)
- Lep (leptin): marker, IEP PMID:21122204
- Lepr: marker, IEP PMID:15284063; IEP PMID:17134725
- Lrp1: implicated via orthology, IEA based on Lrp1 (Mmu)
- Lum: implicated, IDA PMID:11348051
- Map1lc3a: marker, IEP PMID:20821058
- Map2k6: implicated via orthology, IEA based on MAP2K6 (Hsa)
- Map3k5: marker, IEP PMID:31583047
- Map3k7: marker, IEP PMID:22146585
- Mapk1 (mitogen activated protein kinase 1): implicated, IDA PMID:15653762; IDA PMID:25345742; IDA PMID:25907942
- Mapk3: implicated, IDA PMID:25345742; IDA PMID:25907942 | marker, IEP PMID:28814571
- Mapk8: implicated, IDA PMID:15309413 | marker, IEP PMID:12883833; IEP PMID:31583047
- Mb: marker, IEP PMID:31455109 | implicated, IDA PMID:11972171
- Mbl1: implicated, IDA PMID:11560858; IMP PMID:20216929
- Mbl2: implicated via orthology, IEA based on MBL2 (Hsa)
- Mcu: implicated via orthology, IEA based on mcu (Dre)
- Mdm2: marker, IEP PMID:14644432
- Mfn2: marker, IEP PMID:24721408
- Mif: implicated, IDA PMID:15879312
- Mir145: marker, IEP PMID:31583047; IEP PMID:33658472
- Mir146b (microRNA 146b): marker, IEP PMID:19380620
- Mir21: marker, IEP PMID:19380620
- Mir210: marker, IEP PMID:28661226
- Mir26a1: marker, IEP PMID:29978610
- Mir30a: marker, IEP PMID:25137026
- Mir30e: marker, IEP PMID:27633839
- Mir320a: implicated, IMP PMID:25268616; IMP PMID:30840298
- Mir433 (microRNA 433): marker via orthology, IEA based on MIR433 (Hsa)
- Mki67: implicated, IDA PMID:22405128
- Mlycd: implicated via orthology, IEA based on MLYCD (Hsa)
- Mmp1: marker, IEP PMID:17996137 | implicated via orthology, IEA based on MMP1 (Hsa)
- Mmp1b: implicated via orthology, IEA based on MMP1 (Hsa)
- Mmp2 (matrix metallopeptidase 2): marker via orthology, IEA based on MMP2 (Hsa) | marker, IEP PMID:23889688
- Mmp9: marker via orthology, IEA based on MMP9 (Hsa)
- Myc: marker, IEP PMID:30483785
- Myd88: implicated, IDA PMID:14962484
- Myh13: implicated via orthology, IEA based on Mhc (Dme)
- Myh15 (myosin, heavy chain 15): implicated via orthology, IEA based on Mhc (Dme)
- Myh3: implicated via orthology, IEA based on Mhc (Dme)
- Myh4: implicated via orthology, IEA based on Mhc (Dme)
- Myh6: implicated via orthology, IEA based on Mhc (Dme)
- Myh7: implicated via orthology, IEA based on MYH7 (Hsa), Mhc (Dme)
- Myh7b: implicated via orthology, IEA based on Mhc (Dme)
- Myl4: implicated via orthology, IEA based on MYL4 (Hsa) | implicated, IMP PMID:29080865
- Mylk2: marker, IEP PMID:9005973
- Ncam1: marker via orthology, IEA based on NCAM1 (Hsa)
- Ndufs1: implicated, IDA PMID:21700931
- Nfe2l1: marker, IEP PMID:20501665
- Nfe2l2: marker, IEP PMID:23453443
- Nfkbia (NFKB inhibitor alpha): implicated, IDA PMID:19304943
- Nono: implicated via orthology, IEA based on NONO (Hsa)
- Nos1: marker, IEP PMID:17721248
- Nos2: marker, IEP PMID:21844074
- Nos3: marker, IEP PMID:17589825; IEP PMID:20828747; IEP PMID:29274332; 1 more | implicated, IMP PMID:18390819; IDA PMID:29299201 | implicated via orthology, IEA based on NOS3 (Hsa)
- Notch1 (notch receptor 1): marker, IEP PMID:32828943
- Nox1: marker, IEP PMID:33658472
- Nppa: implicated, IDA PMID:23497378 | marker, IEP PMID:30483785
- Nppb: implicated, IDA PMID:21168723
- Nppc: implicated, IDA PMID:15337698
- Npr3: implicated, IDA PMID:15337698
- Npy1r: marker, IEP PMID:17562528
- Nras: implicated via orthology, IEA based on Ras85D (Dme)
- Nrg1: marker, IEP PMID:22285193; IEP PMID:32828943
- Nrip1: implicated via orthology, IEA based on NRIP1 (Hsa)
- Nucleolin: marker, IEP PMID:23594402
- Olr1: implicated, IMP PMID:12384456
- Oprd1: implicated, IDA PMID:12136724
- Oxt: implicated, IMP PMID:19234577
- P2ry12: implicated via orthology, IEA based on P2RY12 (Hsa)
- Pawr: implicated, IMP PMID:18055876
- Pcna (proliferating cell nuclear antigen): marker, IEP PMID:12435130
- Pde2a: marker, IEP PMID:19003918
- Pdia3 (protein disulfide isomerase family A, member 3): marker, IEP PMID:12872233
- Pdlim5: implicated via orthology, IEA based on alp-1 (Cel)
- Pdlim7: implicated via orthology, IEA based on alp-1 (Cel)
- Pecam1: implicated, IMP PMID:8989147
- Phactr1 (phosphatase and actin regulator 1): marker via orthology, IEA based on PHACTR1 (Hsa)
- Pik3cg: marker via orthology, IEA based on PIK3CG (Hsa)
- Plcd1: implicated, IDA PMID:12623065
- Pld2: implicated, IDA PMID:15752718
- Pln: implicated, IDA PMID:21934351 | marker, IEP PMID:22185592
- Polg: implicated via orthology, IEA based on POLG (Hsa)
- Pomt1: implicated via orthology, IEA based on POMT1 (Hsa)
- Ppara: implicated, IDA PMID:19317897
- Ppard: implicated, IDA PMID:19997057
- Ppargc1a: implicated via orthology, IEA based on Ppargc1a (Mmu)
- Ppp1r13l: implicated via orthology, IEA based on PPP1R13L (Hsa)
- Ppp3ca: implicated via orthology, IEA based on Pp2B-14D (Dme)
- Ppp3cb: implicated via orthology, IEA based on Pp2B-14D (Dme)
- Ppp3cc: implicated via orthology, IEA based on Pp2B-14D (Dme)
- Prkaa2: marker, IEP PMID:20501665
- Prkcb: implicated, IDA PMID:15878997
- Prkcd: marker, IEP PMID:17322024
- Prkg1: implicated, IMP PMID:18332860; IMP PMID:19845676
- Prkn: implicated via orthology, IEA based on park (Dme)
- Procr: implicated, IDA PMID:26994471
- Ptger3 (prostaglandin E receptor 3): implicated, IMP PMID:10193764
- Ptgs2: implicated, IMP PMID:17660401
- Qrsl1: implicated via orthology, IEA based on HER2 (Sce)
- Rad51: implicated, IDA PMID:22384017
- Raf1: implicated via orthology, IEA based on RAF1 (Hsa), Raf (Dme)
- Rap1a: implicated, IDA PMID:20501665
- Rela: implicated, IDA PMID:18636044 | marker, IEP PMID:31583047
- Rhoa: marker, IEP PMID:17322412
- Rnls: implicated via orthology, IEA based on RNLS (Hsa)
- Rph3a: implicated via orthology, IEA based on Rph (Dme)
- Rragc: implicated via orthology, IEA based on rragca (Dre)
- RT1-Db1: implicated via orthology, IEA based on HLA-DRB1 (Hsa)
- RT1-Db2: implicated via orthology, IEA based on HLA-DRB1 (Hsa)
- S100b: marker, IEP PMID:21663912
- Sco1: implicated via orthology, IEA based on SCO2 (Sce)
- Sdha: implicated via orthology, IEA based on SDH1 (Sce)
- Selp (selectin P): marker, IEP PMID:21146547
- Serpina3a: implicated via orthology, IEA based on SERPINA3 (Hsa)
- Serpina3c: implicated via orthology, IEA based on SERPINA3 (Hsa)
- Serpina3j: implicated via orthology, IEA based on SERPINA3 (Hsa)
- Serpina3l: implicated via orthology, IEA based on SERPINA3 (Hsa)
- Serpina3m: implicated via orthology, IEA based on SERPINA3 (Hsa)
- Serpina3n: implicated via orthology, IEA based on SERPINA3 (Hsa)
- Serpine1: implicated, IDA PMID:26958805
- Serping1: implicated via orthology, IEA based on SERPING1 (Hsa)
- Sfrp2 (secreted frizzled-related protein 2): marker, IEP PMID:19109969
- Sgcd: implicated via orthology, IEA based on Scgδ (Dme)
- Sgcg: implicated via orthology, IEA based on Scgδ (Dme)
- Sgcz: implicated via orthology, IEA based on Scgδ (Dme)
- Sh2b3: implicated, IMP (Sh2b3<em2Mcwi>) PMID:25628389; IMP PMID:25628389
- Shh: marker, IEP PMID:18228117
- Slc22a5: implicated via orthology, IEA based on SLC22A5 (Hsa)
- Slc25a4 (solute carrier family 25 member 4): marker, IEP PMID:24126566
- Slc2a1: marker, IEP PMID:10336852
- Slc2a4: marker, IEP PMID:10336852
- Slc31a1: implicated via orthology, IEA based on Ctr1A (Dme)
- Slc4a1: implicated via orthology, IEA based on slc4a1a (Dre)
- Slc6a6 (solute carrier family 6 member 6): implicated via orthology, IEA based on SLC6A6 (Hsa)
- Slc8a1: marker, IEP PMID:27058979 | implicated, IDA PMID:17267548; IMP PMID:17822695
- Slc9a1 (solute carrier family 9 member A1): implicated, IMP PMID:22803959
- Smad1: implicated via orthology, IEA based on SMAD1 (Hsa)
- Smad3: implicated, IDA PMID:22913380
- Smad4: marker, IEP PMID:22913380
- Sod1 (superoxide dismutase 1): implicated via orthology, IEA based on SOD1 (Hsa) | implicated, IDA PMID:23629152
- Sod2: implicated via orthology, IEA based on SOD2 (Hsa)
- Sord: marker, IEP PMID:14525943
- Sparc: implicated via orthology, IEA based on SPARC (Dme)
- Sparcl1: implicated via orthology, IEA based on SPARC (Dme)
- Sphk1: implicated via orthology, IEA based on Sk1 (Dme), Sk2 (Dme)
- Sphk2 (sphingosine kinase 2): implicated via orthology, IEA based on Sk1 (Dme), Sk2 (Dme)
- Srf: implicated via orthology, IEA based on SRF (Hsa)
- Stat1: implicated, IDA PMID:16935931
- Stat3: implicated, IDA PMID:23796350
- Suv39h1: implicated, IDA PMID:24752040
- Tab2: implicated via orthology, IEA based on TAB2 (Hsa)
- Tafazzin: implicated via orthology, IEA based on Tafazzin (Mmu)
- Tbx20: implicated via orthology, IEA based on H15 (Dme), mid (Dme)
- Tek: marker, IEP PMID:12737621
- Tert: marker, IEP PMID:21264070
- Tgfb1: marker, IEP PMID:22913380
- Thbs1: marker, IEP PMID:16179730
- Timp2: marker, IEP PMID:17982970
- Timp4: marker, IEP PMID:12707244
- Tlr2: marker, IEP PMID:19274437; IEP PMID:22402367; IEP PMID:32377693; 1 more
- Tlr4: implicated, IDA PMID:14962484 | marker, IEP PMID:32626996
- Tnc (tenascin C): marker, IEP PMID:20554738
- Tnf: marker, IEP PMID:24441175; IEP PMID:24157164; IEP PMID:31583047
- Tnni1: implicated via orthology, IEA based on wupA (Dme)
- Tnni2: implicated via orthology, IEA based on wupA (Dme)
- Tnni3: implicated via orthology, IEA based on wupA (Dme)
- Tnnt1: implicated via orthology, IEA based on up (Dme)
- Tnnt2: implicated via orthology, IEA based on tnnt2a (Dre), up (Dme)
- Tnnt3: implicated via orthology, IEA based on up (Dme)
- Tp53: marker, IEP PMID:18317410
- Tshr (thyroid stimulating hormone receptor): implicated via orthology, IEA based on TSHR (Hsa)
- Tymp (thymidine phosphorylase): implicated via orthology, IEA based on SCO2 (Sce)
- Ucn: implicated, IDA PMID:15806110
- Ucp2: marker, IEP PMID:19526854
- Ucp3: marker, IEP PMID:19526854
- Uts2: marker via orthology, IEA based on UTS2 (Hsa) | implicated, IDA PMID:17900760 | marker, IEP PMID:18280445
- Uts2r: marker, IEP PMID:18280445 | implicated, IMP PMID:17900760
- Vcam1: marker, IEP PMID:23052973
- Vcan: marker, IEP PMID:16311904
- Xdh: implicated, IDA PMID:25889404; IMP PMID:23751350; IDA PMID:23843977 | marker, IEP PMID:3162724
- Xiap: marker, IEP PMID:20501665

Disease: cardiomyopathy
A heart disease and a myopathy that is characterized by deterioration of the function of the heart muscle.
Identifier: DOID:0050700
Synonyms: cardiomyopathies; cardiomyopathy with or without skeletal myopathy; Myocardial Disease; Myocardial Diseases; Myocardiopathies; Myocardiopathy
Parent terms: is a heart disease
Child terms with annotated genes: Keshan disease (6); Danon disease (1); intrinsic cardiomyopathy (453); neurodevelopmental disorder with cardiomyopathy, spasticity, and brain abnormalities (1); adult-onset myofibrillar myopathy 2A (4); mitochondrial DNA depletion syndrome 12a (1); Sengers syndrome (6); mitochondrial DNA depletion syndrome 12b (5); congenital myopathy 5 (1); autosomal recessive limb-girdle muscular dystrophy type 2D (2); linear skin defects with multiple congenital anomalies 3 (2); Uruguay faciocardiomusculoskeletal syndrome (1); endocardial fibroelastosis (15); endomyocardial fibrosis (6); Kearns-Sayre syndrome (1); systemic primary carnitine deficiency disease (1); extrinsic cardiomyopathy (66); myocarditis (59); Atrial Dilation and Standstill (2)
